Gene list: Ganglioside GM2 (d18:1/25:0)
Organism: Homo sapiens
Source: Harmonizome dataset HMDB Metabolites of Enzymes
Set type: metabolite
Association: protein-metabolite associations by manual literature curation
Measurement: association by literature curation
Link: http://www.hmdb.ca/metabolites/HMDB04946

Genes (51):
- B3GALT4 (beta-1,3-galactosyltransferase 4)
- B3GALT5 (beta-1,3-galactosyltransferase 5)
- B3GNT5 (UDP-GlcNAc:betaGal beta-1,3-N-acetylglucosaminyltransferase 5)
- B4GALNT1 (beta-1,4-N-acetyl-galactosaminyltransferase 1)
- CD1A (CD1a molecule)
- CD1B (CD1b molecule)
- CD1C (CD1c molecule)
- CD1D (CD1d molecule)
- CD1E (CD1e molecule)
- CPTP (ceramide-1-phosphate transfer protein)
- GBA2 (glucosylceramidase beta 2)
- GBGT1 (globoside alpha-1,3-N-acetylgalactosaminyltransferase 1 (FORS blood group))
- GLB1 (galactosidase beta 1)
- GLTP (glycolipid transfer protein)
- GLTPD2 (glycolipid transfer protein domain containing 2)
- GM2A (ganglioside GM2 activator)
- GPAA1 (glycosylphosphatidylinositol anchor attachment 1)
- HEXA (hexosaminidase subunit alpha)
- HEXB (hexosaminidase subunit beta)
- LBP (lipopolysaccharide binding protein)
- LCT (lactase)
- NEU1 (neuraminidase 1)
- NEU2 (neuraminidase 2)
- NEU3 (neuraminidase 3)
- NEU4 (neuraminidase 4)
- NPC2 (NPC intracellular cholesterol transporter 2)
- PIGA (phosphatidylinositol glycan anchor biosynthesis class A)
- PIGB (phosphatidylinositol glycan anchor biosynthesis class B)
- PIGC (phosphatidylinositol glycan anchor biosynthesis class C)
- PIGF (phosphatidylinositol glycan anchor biosynthesis class F)
- PIGG (phosphatidylinositol glycan anchor biosynthesis class G (EMM blood group))
- PIGH (phosphatidylinositol glycan anchor biosynthesis class H)
- PIGK (phosphatidylinositol glycan anchor biosynthesis class K)
- PIGL (phosphatidylinositol glycan anchor biosynthesis class L)
- PIGM (phosphatidylinositol glycan anchor biosynthesis class M)
- PIGN (phosphatidylinositol glycan anchor biosynthesis class N)
- PIGO (phosphatidylinositol glycan anchor biosynthesis class O)
- PIGP (phosphatidylinositol glycan anchor biosynthesis class P)
- PIGQ (phosphatidylinositol glycan anchor biosynthesis class Q)
- PIGS (phosphatidylinositol glycan anchor biosynthesis class S)
- PIGT (phosphatidylinositol glycan anchor biosynthesis class T)
- PIGU (phosphatidylinositol glycan anchor biosynthesis class U)
- PIGV (phosphatidylinositol glycan anchor biosynthesis class V)
- PIGW (phosphatidylinositol glycan anchor biosynthesis class W)
- PIGX (phosphatidylinositol glycan anchor biosynthesis class X)
- PIGY (phosphatidylinositol glycan anchor biosynthesis class Y)
- PIGZ (phosphatidylinositol glycan anchor biosynthesis class Z (Gwada blood group))
- PLEKHA8 (pleckstrin homology domain containing A8)
- PLEKHA8P1 (pleckstrin homology domain containing A8 pseudogene 1)
- ST3GAL5 (ST3 beta-galactoside alpha-2,3-sialyltransferase 5)
- ST8SIA1 (ST8 alpha-N-acetyl-neuraminide alpha-2,8-sialyltransferase 1)
